estrogen 16-alpha-hydroxylase activity
Canis lupus familiaris, Gene Ontology annotations

Catalysis of the reaction: estrogen + reduced [NADPH--hemoprotein reductase] + O2 = 16-alpha-hydroxyestrogen + oxidized [NADPH--hemoprotein reductase] + H2O.

Identifier: GO:0101020
Synonyms: oestrogen 16-alpha-hydroxylase activity
Parent terms: is a steroid hydroxylase activity; is a oxidoreductase activity, acting on paired donors, with incorporation or reduction of molecular oxygen, reduced flavin or flavoprotein as one donor, and incorporation of one atom of oxygen
Aspect: molecular function
Evidence codes: IEA electronic annotation; ISS sequence or structural similarity

Genes annotated directly (2):
- CYP1A1 (cytochrome P450 family 1 subfamily A member 1): enables, IEA; ISS
- CYP1A2 (cytochrome P450 family 1 subfamily A member 2): enables, IEA; ISS
